abnormal anatomic location of the heart
Homo sapiens, Harmonizome dataset HPO Gene-Disease Associations

Link: http://compbio.charite.de/hpoweb/showterm?id=HP:0004307
Set type: phenotype
Association: gene-phenotype associations by mapping disease genes to disease phenotypes
Measurement: association by data aggregation

Genes (70):
- ACTG2 (actin gamma 2, smooth muscle)
- ACVR2B (activin A receptor type 2B)
- AHI1 (Abelson helper integration site 1)
- ANKS6 (ankyrin repeat and sterile alpha motif domain containing 6)
- ARL13B (ARF like GTPase 13B)
- ARL2BP (ARF like GTPase 2 binding protein)
- B9D1 (B9 domain containing 1)
- B9D2 (B9 domain containing 2)
- CC2D2A (coiled-coil and C2 domain containing 2A)
- CCDC39 (coiled-coil domain 39 molecular ruler complex subunit)
- CCDC40 (coiled-coil domain 40 molecular ruler complex subunit)
- CEP290 (centrosomal protein 290)
- CEP41 (centrosomal protein 41)
- CFAP298 (cilia and flagella associated protein 298)
- CFAP53 (cilia and flagella associated protein 53)
- CFC1 (cryptic, EGF-CFC family member 1)
- COL18A1 (collagen type XVIII alpha 1 chain)
- CPLANE1 (ciliogenesis and planar polarity effector complex subunit 1)
- CRELD1 (CRELD disulfide isomerase 1)
- CSPP1 (centrosome and spindle pole associated protein 1)
- DNAAF1 (dynein axonemal assembly factor 1)
- DNAAF11 (dynein axonemal assembly factor 11)
- DNAAF19 (dynein axonemal assembly factor 19)
- DNAAF2 (dynein axonemal assembly factor 2)
- DNAAF3 (dynein axonemal assembly factor 3)
- DNAAF4 (dynein axonemal assembly factor 4)
- DNAAF5 (dynein axonemal assembly factor 5)
- DNAH11 (dynein axonemal heavy chain 11)
- DNAH5 (dynein axonemal heavy chain 5)
- DNAI1 (dynein axonemal intermediate chain 1)
- DNAI2 (dynein axonemal intermediate chain 2)
- DNAL1 (dynein axonemal light chain 1)
- EVC (EvC ciliary complex subunit 1)
- EVC2 (EvC ciliary complex subunit 2)
- GDF1 (growth differentiation factor 1)
- HES7 (hes family bHLH transcription factor 7)
- INPP5E (inositol polyphosphate-5-phosphatase E)
- INVS (inversin)
- LETM1 (leucine zipper and EF-hand containing transmembrane protein 1)
- LMNA (lamin A/C)
- MEGF8 (multiple EGF like domains 8)
- MKS1 (MKS transition zone complex subunit 1)
- NEK8 (NIMA related kinase 8)
- NELFA (negative elongation factor complex member A)
- NODAL (nodal growth differentiation factor)
- NSD2 (nuclear receptor binding SET domain protein 2)
- ODAD1 (outer dynein arm docking complex subunit 1)
- ODAD2 (outer dynein arm docking complex subunit 2)
- OTX2 (orthodenticle homeobox 2)
- PIEZO2 (piezo type mechanosensitive ion channel component 2)
- PQBP1 (polyglutamine binding protein 1)
- PRRX1 (paired related homeobox 1)
- RPGRIP1 (RPGR interacting protein 1)
- RPGRIP1L (RPGRIP1 like)
- SLC19A2 (solute carrier family 19 member 2)
- SPAG1 (sperm associated antigen 1)
- SRCAP (Snf2 related CREBBP activator protein)
- TCTN1 (tectonic family member 1)
- TCTN2 (tectonic family member 2)
- TMEM216 (transmembrane protein 216)
- TMEM231 (transmembrane protein 231)
- TMEM237 (transmembrane protein 237)
- TMEM67 (transmembrane protein 67)
- UBR1 (ubiquitin protein ligase E3 component n-recognin 1)
- WDPCP (WD repeat containing planar cell polarity effector)
- WT1 (WT1 transcription factor)
- ZIC3 (Zic family zinc finger 3)
- ZMPSTE24 (zinc metallopeptidase STE24)
- ZMYND10 (zinc finger MYND-type containing 10)
- ZNF423 (zinc finger protein 423)
